Organism: Candida parapsilosis CDC317
Source: Gene Ontology annotations
Aspect: biological process
Evidence codes: IEA electronic annotation

Genes annotated directly (1):
- FOL1 (trifunctional dihydropteroate synthetase/dihydrohydroxymethylpterin pyrophosphokinase/dihydroneopterin aldolase): acts upstream of or within, IEA

Further genes annotated to more specific terms (6):
SHM2, CPAR2_212740, PHHB, MIS11, CPAR2_101130, SHM1

GO term: pteridine-containing compound metabolic process
The chemical reactions and pathways involving any compound containing pteridine (pyrazino(2,3-dipyrimidine)), e.g. pteroic acid, xanthopterin and folic acid.
Identifier: GO:0042558
Synonyms: pteridine and derivative metabolic process; pteridine and derivative metabolism; pteridine-containing compound metabolism
Parent terms: is a metabolic process
Child terms with annotated genes: folic acid-containing compound metabolic process (6); pteridine-containing compound biosynthetic process (7); tetrahydrobiopterin metabolic process (1)
